Relations of Homo sapiens DEFA6 in curated interaction databases, through Pathway Commons

DEFA6 interacts with ACTB (IntAct/BioGRID) [PMID 28514442]; ACTBL2 (IntAct/BioGRID) [PMID 28514442]; APP (BioGRID) [PMID 21832049]; CTSF (IntAct/BioGRID) [PMID 28514442]; ERP44 (BioGRID) [PMID 33961781]; EXTL3 (IntAct/BioGRID) [PMID 28514442, 33961781]; FBXO11 (IntAct/BioGRID) [PMID 28514442, 33961781]; IP6K1 (IntAct/BioGRID) [PMID 28514442, 33961781]; MAPKAPK2 (BioGRID) [PMID 36736316]; MIPEP (IntAct/BioGRID) [PMID 28514442, 33961781]; POTEE (IntAct/BioGRID) [PMID 28514442, 33961781]; PZP (IntAct/BioGRID) [PMID 28514442, 33961781]; RAD23A (BioGRID) [PMID 19292762]; RBPMS2 (IntAct/BioGRID) [PMID 28514442, 33961781]; SGTB (IntAct/BioGRID) [PMID 32296183]; UBQLN1 (IntAct/BioGRID) [PMID 25416956, 31515488]; UBQLN2 (IntAct/BioGRID) [PMID 32296183]; VWA1 (IntAct/BioGRID) [PMID 28514442, 33961781]; YAP1 (IntAct/BioGRID) [PMID 28514442, 33961781]; ZFPM1 (IntAct/BioGRID) [PMID 28514442, 33961781]; ZFYVE9 (IntAct/BioGRID) [PMID 28514442, 33961781].